Organism: Homo sapiens
Source: MSigDB 2026.2.Hs, GO biological process

Members (16):
SULT1A2, SULT1C3, SULT1C2, SULT1C4, CHST4, SULT1E1, SULT4A1, SULT1A3, SULT2A1, SULT2B1, TPST2, SULT1A4, TPST1, SULT1A1, SULT6B1, SULT1B1

Set: GOBP_SULFATION
sulfation
Exact source: GO:0051923
